Loeys-Dietz Syndrome
Homo sapiens, Enrichr library GeDiPNet 2023

Set type: genes associated with a disease
Resource: http://gedipnet.bicnirrh.res.in/

Genes (9):
- COL3A1 (collagen type III alpha 1 chain)
- FBN1 (fibrillin 1)
- IFT43 (intraflagellar transport 43)
- SMAD2 (SMAD family member 2)
- SMAD3 (SMAD family member 3)
- TGFB2 (transforming growth factor beta 2)
- TGFB3 (transforming growth factor beta 3)
- TGFBR1 (transforming growth factor beta receptor 1)
- TGFBR2 (transforming growth factor beta receptor 2)
